Organism: Pseudomonas aeruginosa PAO1
Source: Gene Ontology annotations
Aspect: biological process
Evidence codes: IDA direct assay

Genes annotated directly (1):
- sucC (succinyl-CoA ligase subunit beta): involved in, IDA PMID:10671455

GO term: protein autophosphorylation
The phosphorylation by a protein of one or more of its own amino acid residues (cis-autophosphorylation), or residues on an identical protein (trans-autophosphorylation).
Identifier: GO:0046777
Synonyms: protein amino acid autophosphorylation
Parent terms: is a protein phosphorylation
